Gene set: Spindle midzone
Species: Homo sapiens
Database: Enrichr library Jensen COMPARTMENTS
Set type: proteins located in a subcellular compartment
Resource: http://compartments.jensenlab.org/

Genes (27):
PLK1, MAP9, UNC119, KIF20B, CDC42, EML1, AURKC, CDCA8, MAP10, CENPE, AURKA, CENPV, PKP4, AURKB, RCC2, OR2A4, ARL8A, BUB1B, CDC6, KIF14, RACGAP1, KIF18A, CTDP1, CTTN, ARL8B,
APP, GEM
